# Nephronophthisis 1

Organism: Homo sapiens
Source: Enrichr library Rare Diseases AutoRIF Gene Lists
Set type: genes associated with a disease
Resource: https://amp.pharm.mssm.edu/geneshot/

Genes (48):
AHI1 C2 C2CD3 CC2D2A CC2D2B CEP290 CEP76 CLC COIL CPLANE1 CTNS CTSS DVL1 FAM186B FAS GLI1 GLI3 GLIS1 GLIS2 HBD IFT140 INCENP INVS IQCB1 KIAA0586
KIT LEF1 MALL MAPKBP1 NPHP1 NPHP3 NPHP4 NUCLEOLIN PAX2 PIAS1 PKD2 PKHD1 RCOR1 RPGRIP1 RPGRIP1L SLC41A1 SLK SRC TINAG TMEM67 TTL UMOD WDR62
